heart induction
Bos taurus, Gene Ontology annotations

The close range interaction between mesoderm and endoderm or ectoderm that causes cells to change their fates and specify the development of the heart.

Identifier: GO:0003129
Parent terms: is a organ induction; is a regulation of heart morphogenesis
Regulates: positively regulates heart field specification
Aspect: biological process
Evidence codes: IEA electronic annotation; ISS sequence or structural similarity

Genes annotated directly (4):
- MESP1 (mesoderm posterior bHLH transcription factor 1): involved in, IEA
- BMP4 (bone morphogenetic protein 4): involved in, IEA; ISS
- GATA5 (GATA binding protein 5): involved in, IEA
- ROBO2 (roundabout guidance receptor 2): involved in, IEA
